Organism: Homo sapiens
Source: Harmonizome dataset Tabula Sapiens Gene-Cell Associations
Set type: cell type
Association: gene-cell type associations by differential expression of gene across cell types
Measurement: gene expression by RNA-seq

Genes (100):
TIMP1, MATN2, QSOX1, CTSK, PIEZO2, LIF, DYRK3, CCDC71L, PANX1, NFATC1, CDKN1C, WNT2B, FOXF1, PCOLCE, PFKFB3, CFH, NFKBIZ, ZFP36, SOD3, SMAD7, FOSB, UAP1, CUTC, SPSB1, GREM1,
CHEK2, LRRC2, PDPN, NFIL3, RGS16, PNRC1, CH25H, LSAMP, ARID5B, CDKN1A, IL6ST, EFEMP1, CCL2, C1QTNF7, GLT8D2, NNMT, CSRNP1, TOX2, RASL11A, GEM, RDH10, PDLIM2, CPQ, TPST1, DCN,
OGN, TNFAIP2, DKK1, GADD45B, RARRES2, TIPARP, IER3, IRF1, ANTXR2, NR2F1, PXDC1, UGDH, MYC, NAMPT, RECK, C1R, HTRA1, NT5E, CPEB1, CEBPD, SEMA3C, KDM6B, ABL2, ABCA1, GSTM5,
KLF4, SGCD, SPON2, SMPDL3A, MSX1, MAT2A, COL1A2, CERCAM, THBS1, SOCS3, FBLN5, ID2, GLP2R, FGF9, LGALS1, ABI3BP, WTAP, CNGA3, ADD3, GPRC5A, SAMD4A, IL6, TIMP2, FOS, IGFBP6

Gene list: Bladder-fibroblast
fibroblast from bladder associated with CL_0000057 (Tabula Sapiens)
